Organism: Homo sapiens
Source: Harmonizome
curated annotations of genes with biological processes

## protein lipoylation
The addition of a lipoyl group to an amino acid residue in a protein. (Gene Ontology, GO_0009249)
Genes: GCSH, LIPT2, NDUFAB1, NNAT

## regulation of myeloid dendritic cell activation
Any process that modulates the frequency or rate of myeloid dendritic cell activation. (Gene Ontology, GO_0030885)
Genes: CD2, CLEC4D, HAVCR2

## cGAS/STING signaling pathway
Genes: CGAS, DDX41, IRF3, STING1, TBK1

## cellular response to oxygen radical
Any process that results in a change in state or activity of a cell (in terms of movement, secretion, enzyme production, gene expression, etc.) as a result of an oxygen radical stimulus. An oxygen radical is any oxygen species that carries a free electron; examples include hydroxyl radicals and the superoxide anion. (Gene Ontology, GO_0071450)
Genes: ADPRS

## posterior compartment specification
The process involved in the specification of cell identity in the posterior compartments of the segmented embryo. (Gene Ontology, GO_0007388)
Genes: PBX3

## regulation of enamel mineralization
Any process that modulates the frequency, rate or extent of enamel mineralization, the deposition of calcium salts in tooth enamel. (Gene Ontology, GO_0070173)
Genes: AMTN, CFTR, ENAM, MMP25, ODAPH, SLC4A2

## regulation of eosinophil degranulation
Any process that modulates the frequency, rate, or extent of eosinophil degranulation. (Gene Ontology, GO_0043309)
Genes: CCR2, F2RL1, STX4

## tRNA wobble adenosine to inosine editing
The process in which an adenosine in position 34 of a tRNA is post-transcriptionally converted to inosine. (Gene Ontology, GO_0002100)
Genes: ADAT2

## cellular response to glycoprotein
Genes: SLC5A5, TSHR

## lipoprotein oxidation
The modification of a lipoprotein by oxidation of one or more amino acids or the lipid group. (Gene Ontology, GO_0042161)
Genes: SAMD1

## endothelial to hematopoietic transition
Genes: METTL3, SPI1, YTHDF2

## L-proline import across plasma membrane
Genes: SLC36A4, SLC38A2, SLC6A20

## negative regulation of protein deubiquitination
Any process that decreases the frequency, rate or extent of protein deubiquitination. Protein deubiquitination is the removal of one or more ubiquitin groups from a protein. (Gene Ontology, GO_0090086)
Genes: DNAJB2, PARK7, TRIM21, UBXN1

## regulation of neuronal action potential
Any process that modulates the frequency, rate or extent of action potential creation, propagation or termination in a neuron. This typically occurs via modulation of the activity or expression of voltage-gated ion channels. (Gene Ontology, GO_0098908)
Genes: FGF12, FMR1, GBA1

## cellular response to peptidoglycan
Any process that results in a change in state or activity of a cell (in terms of movement, secretion, enzyme production, gene expression, etc.) as a result of a peptidoglycan stimulus. Peptidoglycan is a bacterial cell wall macromolecule. (Gene Ontology, GO_0071224)
Genes: DEFB124, IRF5, RELA

## vestibular receptor cell development
The process whose specific outcome is the progression of a vestibular receptor cell over time, from its formation to the mature structure. Cell development does not include the steps involved in committing a cell to a specific fate. (Gene Ontology, GO_0060118)
Genes: GRXCR1

## cold acclimation
Any process that increases freezing tolerance of an organism in response to low, nonfreezing temperatures. (Gene Ontology, GO_0009631)
Genes: APPL2, SAXO1

## positive regulation of germ cell proliferation
Genes: CIB1

## labyrinthine layer blood vessel development
The process whose specific outcome is the progression of a blood vessel of the labyrinthine layer of the placenta over time, from its formation to the mature structure. The embryonic vessels grow through the layer to come in close contact with the maternal blood supply. (Gene Ontology, GO_0060716)
Genes: HEY1, HEY2, RBPJ

## negative regulation of nucleoside transport
Genes: DDI2

## regulation protein catabolic process at presynapse
Genes: RAB26

## regulation of germinal center formation
Any process that modulates the frequency, rate, or extent of germinal center formation. (Gene Ontology, GO_0002634)
Genes: BCL6, FOXJ1, MEF2C, RC3H1, TNFAIP3

## nicotinamide metabolic process
The chemical reactions and pathways involving nicotinamide, pyridine-3-carboxamide, the amide of nicotinic acid. It is a member of the B complex of vitamins and occurs widely in living organisms. (Gene Ontology, GO_0006769)
Genes: NNMT

## 4-hydroxyproline catabolic process
The chemical reactions and pathways resulting in the breakdown of 4-hydroxyproline, C5H9NO3, a derivative of the amino acid proline. (Gene Ontology, GO_0019470)
Genes: ALDH4A1, GOT2, HOGA1, PRODH

## outer medullary collecting duct development
The process whose specific outcome is the progression of the outer medullary collecting duct over time, from its formation to the mature structure. The outer medullary collecting duct is the portion of the collecting duct that lies in the renal outer medulla. (Gene Ontology, GO_0072060)
Genes: WNT7B

## alpha-ketoglutarate transport
The directed movement of alpha-ketoglutarate into, out of or within a cell, or between cells, by means of some agent such as a transporter or pore. (Gene Ontology, GO_0015742)
Genes: SLC13A2, SLC13A5, SLC22A6, SLC22A7, SLC25A21

## negative regulation of nucleotide metabolic process
Any process that stops, prevents, or reduces the frequency, rate or extent of the chemical reactions and pathways involving nucleotides. (Gene Ontology, GO_0045980)
Genes: CDA

## butyrate metabolic process
The chemical reactions and pathways involving any butyrate, the anions of butyric acid (butanoic acid), a saturated, unbranched aliphatic acid. (Gene Ontology, GO_0019605)
Genes: ACADS, ACOT4, ACSM1

## toxin metabolic process
The chemical reactions and pathways involving a toxin, a poisonous compound (typically a protein) that is produced by cells or organisms and that can cause disease when introduced into the body or tissues of an organism. (Gene Ontology, GO_0009404)
Genes: AKR1B10, AS3MT, CYP1A2, FMO1, FMO4, HEMK2

## tetrahydrofolylpolyglutamate biosynthetic process
The chemical reactions and pathways resulting in the formation of tetrahydrofolylpolyglutamate, a folate derivative comprising tetrahydrofolate attached to a chain of glutamate residues. (Gene Ontology, GO_0046901)
Genes: FPGS


Collection: GO Biological Process Annotations 2025
